Organism: Canis lupus familiaris
Source: Gene Ontology annotations
Aspect: molecular function
Evidence codes: IEA electronic annotation

Genes annotated directly (3):
- ME1: enables, IEA
- ME2: enables, IEA
- ME3: enables, IEA

GO term: malic enzyme activity
Catalysis of the oxidative decarboxylation of malate with the concomitant production of pyruvate.
Identifier: GO:0004470
Parent terms: is a malate dehydrogenase activity
Child terms with annotated genes: malate dehydrogenase (decarboxylating) (NAD+) activity (1); malate dehydrogenase (decarboxylating) (NADP+) activity (3)
